Compound: PD180501
Species: Homo sapiens
Database: Probes & Drugs

Targets (12):
- ALDH1A1 (aldehyde dehydrogenase 1 family member A1): biochemical pActivity 4.6
- FTL (ferritin light chain): biochemical pActivity 4.9
- HPGD (15-hydroxyprostaglandin dehydrogenase): biochemical pActivity 4.6
- HSD17B10 (hydroxysteroid 17-beta dehydrogenase 10): biochemical pActivity 4.95
- HTT (huntingtin): biochemical pActivity 5.0
- MAPT (microtubule associated protein tau): biochemical pActivity 4.4
- NLRP1 (NLR family pyrin domain containing 1): biochemical pActivity 4.88
- NPC1 (NPC intracellular cholesterol transporter 1): biochemical pActivity 5.7
- NPSR1 (neuropeptide S receptor 1): biochemical pActivity 4.8
- RORC (RAR related orphan receptor C): biochemical pActivity 6.6
- SDHB (succinate dehydrogenase complex iron sulfur subunit B): biochemical pActivity 7.39
- TSHR (thyroid stimulating hormone receptor): biochemical pActivity 5.4
